Set: phagocytosis (GO:0006909)
Species: Drosophila melanogaster
Database: FlyEnrichr library GO Biological Process 2018
Set type: genes annotated to a Gene Ontology biological process

Genes (46):
- Pxn (Peroxidasin)
- aus (argus)
- CG2993 (uncharacterized protein)
- CG7365 (uncharacterized protein)
- SCAR (SCAR)
- Zir (Zizimin-related)
- CG42541 (uncharacterized protein)
- Crk (Crk oncogene)
- gb (genderblind)
- EcR (Ecdysone receptor)
- Gs1 (Glutamine synthetase 1)
- NimC4 (Nimrod C4)
- NimA (Nimrod A)
- drpr (draper)
- CG3494 (uncharacterized protein)
- Rab14 (Rab14)
- Src42A (Src oncogene at 42A)
- crq (croquemort)
- eater (eater)
- CG7149 (uncharacterized protein)
- CG10194 (uncharacterized protein)
- prtp (pretaporter)
- Cdc42 (Cell division cycle 42)
- polyph (polyphemus)
- mv (mauve)
- PGRP-LC (Peptidoglycan recognition protein LC)
- scb (scab)
- CG5715 (uncharacterized protein)
- Shark (SH2 ankyrin repeat kinase)
- CG4615 (uncharacterized protein)
- TRAM (TRAM)
- Sr-CI (Scavenger receptor class C, type I)
- tth (toothrin)
- ced-6 (ced-6)
- csw (corkscrew)
- CG4328 (uncharacterized protein)
- NimC3 (Nimrod C3)
- TM9SF4 (Transmembrane 9 superfamily protein member 4)
- psidin (phagocyte signaling impaired)
- CG6479 (uncharacterized protein)
- Dscam1 (Down syndrome cell adhesion molecule 1)
- Itgbn (Integrin betanu subunit)
- hemo (hemotin)
- Rac2 (Rac2)
- NimC2 (Nimrod C2)
- NimC1 (Nimrod C1)
